glyoxylate reductase (NADPH) activity
Sus scrofa, Gene Ontology annotations

Catalysis of the reaction: glycolate + NADP+ = glyoxylate + NADPH + H+.

Identifier: GO:0030267
Parent terms: is a glyoxylate reductase activity
Aspect: molecular function
Evidence codes: IBA biological aspect of ancestor; IEA electronic annotation

Genes annotated directly (2):
- GRHPR (glyoxylate and hydroxypyruvate reductase): enables, IBA; IEA
- LOC100157017 (uncharacterized LOC100157017): enables, IBA
